GO term: Wnt signaling pathway, planar cell polarity pathway
Species: Xenopus laevis
Database: Gene Ontology annotations
Description: A type of non-canonical Wnt signaling pathway in which Wnt binding to its receptor on the surface of a target cell results in the activation small G proteins such as Rho, Rac, and Cdc42 which, in turn activate effectors, including C-Jun N-terminal kinase (JNK) and Rho kinase (Rok). The signaling ends with change in the transcription of target genes and/or reorganisation of the cytoskeleton.
Identifier: GO:0060071
Synonyms: PCP pathway; planar cell polarity pathway; Wnt receptor signaling pathway, planar cell polarity pathway; Wnt receptor signalling pathway, planar cell polarity pathway; Wnt-activated signaling pathway, planar cell polarity pathway
Parent terms: is a non-canonical Wnt signaling pathway
Aspect: biological process
Evidence codes: IC inferred by curator; IDA direct assay; IEA electronic annotation; IGI genetic interaction; ISS sequence or structural similarity

Genes annotated directly (6):
- dact1.S (dishevelled-binding antagonist of beta-catenin 1 S homeolog): acts upstream of or within, IDA PMID:17084360
- fzd7.L (frizzled class receptor 7 L homeolog): involved in, IC PMID:28427856
- ryk.L (receptor like tyrosine kinase L homeolog): acts upstream of or within, IEA
- ryk.S (receptor like tyrosine kinase S homeolog): acts upstream of or within, IEA
- vangl2.L (VANGL planar cell polarity protein 2 L homeolog): acts upstream of or within, ISS PMID:11867525
- wnt11b.L (wingless-type MMTV integration site family, member 11B L homeolog): acts upstream of or within, IGI with dvl2.L PMID:17663724
